Organism: Drosophila melanogaster
Source: Alliance of Genome Resources disease annotations
Evidence codes: IEA electronic annotation

Associated genes (1):
- KCNQ (KCNQ potassium channel): implicated via orthology, IEA based on KCNQ4 (Hsa)

Disease: autosomal dominant nonsyndromic deafness 2A
An autosomal dominant nonsyndromic deafness that is characterized by high frequency progressive hearing loss and has material basis in mutation in the KCNQ4 gene on chromosome 1p34.2.
Identifier: DOID:0110558
Synonyms: autosomal dominant deafness 2A; AUTOSOMAL DOMINANT NONSYNDROMIC HEARING LOSS 2A; DFNA2A; DFNA 2 nonsyndromic hearing loss; KCNQ4-related condition
Parent terms: is a autosomal dominant nonsyndromic deafness
